normal protein localization to medial cortex during vegetative growth
Schizosaccharomyces pombe, PomBase single-locus phenotype annotations

A cell phenotype observed in the vegetative growth phase of the life cycle in which the localization of a protein to the medial cortex is normal (i.e. indistinguishable from wild type).

Identifier: FYPO:0002558
Synonyms: normal protein localisation to medial cortex during vegetative growth; normal protein localization to medial ring during vegetative growth
Parent terms: is a normal protein localization during vegetative growth

Genes whose perturbation gives this phenotype (21):
- cdc11 (SIN component scaffold protein cdc11): cdc11-119 (unknown, Not assayed or wild type, microscopy) PMID:18256290
- cdc12 (cytokinetic formin Cdc12): cdc12-112 (amino_acid_mutation, Not assayed or wild type, microscopy) PMID:14602073; cdc12-112 (amino_acid_mutation, Not assayed or wild type, microscopy) PMID:10769212
- cdc3 (profilin): cdc3-124 (amino_acid_mutation, Not assayed or wild type, microscopy) PMID:10769212
- cdc7 (serine/threonine protein kinase SIN pathway Cdc7): cdc7-24 (unknown, Not assayed or wild type, microscopy) PMID:14602073
- cdc8 (tropomyosin): cdc8-110 (amino_acid_mutation, Not assayed or wild type, microscopy) PMID:10769212
- cdr1 (serine/threonine protein kinase (NIM1 family) Cdr1/Nim1): cdr1delta (deletion, microscopy) PMID:23349808
- cdr2 (serine/threonine protein kinase Cdr2): cdr2-S755A (amino_acid_mutation, Not assayed or wild type, microscopy) PMID:24316795; cdr2-C(591-747),F704Q,F705Q (amino_acid_deletion_and_mutation, Not assayed or wild type, microscopy) PMID:24982431; cdr2-C(591-747) (partial_amino_acid_deletion, Not assayed or wild type, microscopy) PMID:24982431; 1 more
- exo70 (exocyst complex subunit Exo70): exo70delta (deletion, microscopy) PMID:24947517
- gef2 (RhoGEF Gef2): gef2delta (deletion, microscopy) PMID:23349808
- gef3 (RhoGEF for Cdc42/Rho3/Rho4 (Gef3)): gef3delta (deletion, microscopy) PMID:24947517; gef3delta (deletion, microscopy) PMID:25411334
- mid1 (anillin-related medial ring protein Mid1): mid1-nsm (amino_acid_deletion_and_mutation, Not assayed or wild type, microscopy) PMID:19427212; mid1delta (deletion, microscopy) PMID:12654901
- mid2 (septin ring organizing protein): mid2-336-704 (partial_amino_acid_deletion, Not assayed or wild type, microscopy) PMID:12668659; mid2delta (deletion, microscopy) PMID:12654901
- myo2 (myosin II heavy chain myo2): myo2-Ct (partial_amino_acid_deletion, Not assayed or wild type, microscopy) PMID:15184401; myo2-tail (partial_amino_acid_deletion, Not assayed or wild type, microscopy) PMID:15184401; myo2-S1444A (amino_acid_mutation, Not assayed or wild type, microscopy) PMID:15184401
- nod1 (protein Nod1): nod1delta (deletion, microscopy) PMID:23349808
- orb6 (serine/threonine protein kinase Orb6): orb6-25 (unknown, Not assayed or wild type, microscopy) PMID:16325501
- pom1 (DYRK family cell polarity protein kinase Pom1): pom1-as1 (amino_acid_mutation, Knockdown, microscopy) PMID:24316795; pom1delta305N (partial_amino_acid_deletion, Not assayed or wild type, microscopy) PMID:24316795
- pxl1 (paxillin-like protein Pxl1): pxl1delta (deletion, microscopy) PMID:18272786
- sec8 (exocyst complex subunit Exo4): sec8-1 (partial_amino_acid_deletion, Not assayed or wild type, microscopy) PMID:24947517
- sid2 (serine/threonine protein kinase (NDR family) Sid2): sid2-K238R (amino_acid_mutation, Not assayed or wild type, microscopy) PMID:10459013
- spn4 (septin Spn4): spn4delta (deletion, microscopy) PMID:16325501
- wee1 (protein kinase Wee1): wee1-50 (amino_acid_mutation, Not assayed or wild type, microscopy) PMID:23349808
